Organism: Mus musculus
Source: MSigDB 2026.2.Mm, GO biological process

Members (41):
- Ahi1 (Abelson helper integration site 1)
- Alms1 (ALMS1, centrosome and basal body associated)
- Bbs10 (Bardet-Biedl syndrome 10)
- Bbs4 (Bardet-Biedl syndrome 4)
- Bhlhe23 (basic helix-loop-helix family, member e23)
- Cabp4 (calcium binding protein 4)
- Casz1 (castor zinc finger 1)
- Ccdc66 (coiled-coil domain containing 66)
- Cfh (complement component factor h)
- Cnga3 (cyclic nucleotide gated channel alpha 3)
- Crb2 (crumbs family member 2)
- Dio3 (deiodinase, iodothyronine type III)
- Dscam (DS cell adhesion molecule)
- Gnat1 (G protein subunit alpha transducin 1)
- Gnat2 (G protein subunit alpha transducin 2)
- Hcn1 (hyperpolarization activated cyclic nucleotide gated potassium channel 1)
- Ihh (Indian hedgehog)
- Mir124a-1 (microRNA 124a-1)
- Mir124a-2 (microRNA 124a-2)
- Mir182 (microRNA 182)
- Mir183 (microRNA 183)
- Mir96 (microRNA 96)
- Naglu (alpha-N-acetylglucosaminidase (Sanfilippo disease IIIB))
- Ndp (Norrie disease (pseudoglioma) (human))
- Nrl (neural retina leucine zipper gene)
- Ntrk2 (neurotrophic tyrosine kinase, receptor, type 2)
- Pde6c (phosphodiesterase 6C, cGMP specific, cone, alpha prime)
- Prom1 (prominin 1)
- Ptn (pleiotrophin)
- Rom1 (rod outer segment membrane protein 1)
- Rorb (RAR-related orphan receptor beta)
- Rp1 (retinitis pigmentosa 1 (human))
- Samd11 (sterile alpha motif domain containing 11)
- Samd7 (sterile alpha motif domain containing 7)
- Sdk2 (sidekick cell adhesion molecule 2)
- Slc4a7 (solute carrier family 4, sodium bicarbonate cotransporter, member 7)
- Sox8 (SRY (sex determining region Y)-box 8)
- Sox9 (SRY (sex determining region Y)-box 9)
- Thy1 (thymus cell antigen 1, theta)
- Trpm1 (transient receptor potential cation channel, subfamily M, member 1)
- Ttc8 (tetratricopeptide repeat domain 8)

Set: GOBP_CAMERA_TYPE_EYE_PHOTORECEPTOR_CELL_DIFFERENTIATION
camera-type eye photoreceptor cell differentiation
Exact source: GO:0060219
